Organism: Mus musculus
Source: Alliance of Genome Resources curated wild-type expression
Aspect: anatomical structure

Genes expressed here (19):
- Bmp6 (bone morphogenetic protein 6): (TS26, immunohistochemistry) PMID:8089189
- Cdkn1a (cyclin dependent kinase inhibitor 1A): (TS22, RNA in situ) PMID:7729684
- Epha2 (Eph receptor A2): (TS23, immunohistochemistry) PMID:8183555
- Esrra (estrogen related receptor, alpha): (TS25, RNA in situ) PMID:9256346
- Hmcn2 (hemicentin 2): (TS22, RNA in situ) PMID:34504132
- Lgr6 (leucine-rich repeat-containing G protein-coupled receptor 6): (TS22, RNA in situ) PMID:29769720
- Rarg (retinoic acid receptor, gamma): (TS22, RNA in situ) PMID:2556642
- Rnf43 (ring finger protein 43): (TS22, RNA in situ) PMID:29769720
- Rpl10 (ribosomal protein L10): (TS22, immunohistochemistry) PMID:10234813
- Rspo2 (R-spondin 2): (TS22, RNA in situ) PMID:29769720
- Wnt10a (WNT family member 10A): (TS23, RNA in situ) PMID:19185060
- Wnt10b (WNT family member 10B): (TS23, RNA in situ) PMID:19185060
- Wnt16 (WNT family member 16): (TS23, RNA in situ) PMID:19185060
- Wnt3 (WNT family member 3): (TS23, RNA in situ) PMID:19185060; (TS22, RNA in situ) PMID:29769720
- Wnt4 (WNT family member 4): (TS23, RNA in situ) PMID:19185060
- Wnt6 (WNT family member 6): (TS23, RNA in situ) PMID:19185060
- Wnt7a (WNT family member 7A): (TS23, RNA in situ) PMID:19185060
- Wnt7b (WNT family member 7B): (TS23, RNA in situ) PMID:19185060
- Znrf3 (zinc and ring finger 3): (TS22, RNA in situ) PMID:29769720

Further genes annotated to more specific terms (6):
- Gdf10 (growth differentiation factor 10)
- Limk1 (LIM domain kinase 1)
- Zfhx4 (zinc finger homeodomain 4)
- Daam2 (dishevelled associated activator of morphogenesis 2)
- Ecm1 (extracellular matrix protein 1)
- Prdm1 (PR domain containing 1, with ZNF domain)

Structure: forelimb epidermis
Identifier: EMAPA:32627
Parent terms: is a forelimb skin; part of limb epidermis
Child terms with annotated genes: hand epidermis (6)
